# RAB27B

Organism: Homo sapiens
Source: Harmonizome dataset Pathway Commons Protein-Protein Interactions
Set type: interacting protein
Association: protein-protein associations from low-throughput or high-throughput protein-protein interaction data
Measurement: association by data aggregation

RAB27B, member RAS oncogene family. Members of the Rab protein family, including RAB27B, are prenylated, membrane-bound proteins involved in vesicular fusion and trafficking (Chen et al., 1997 [PubMed 9066979]).[supplied by OMIM, Nov 2010] (NCBI Entrez Gene Database, 5874)

Genes (9):
- SYTL1 (synaptotagmin like 1)
- UBC (ubiquitin C)
- RPH3A (rabphilin 3A)
- RPH3AL (rabphilin 3A like (without C2 domains))
- SYTL4 (synaptotagmin like 4)
- SYTL2 (synaptotagmin like 2)
- UNC13D (unc-13 homolog D)
- MLPH (melanophilin)
- CAV1 (caveolin 1)

Link: http://www.ncbi.nlm.nih.gov/gene/5874
